Gene set: GOMF_DNA_ENDONUCLEASE_ACTIVITY_PRODUCING_3_PHOSPHOMONOESTERS
Species: Mus musculus
Database: MSigDB 2026.2.Mm, GO molecular function
Description: DNA endonuclease activity, producing 3'-phosphomonoesters
Exact source: GO:0016889

Members (8):
Dnase2a, Dnase2b, Eme1, Gen1, Mus81, Rad51c, Slx1b, Xrcc3
